Organism: Xenopus laevis
Source: Alliance of Genome Resources disease annotations
Evidence codes: IEA electronic annotation

Associated genes (7):
- ddit3.L (DNA damage inducible transcript 3 L homeolog): marker via orthology, IEA based on DDIT3 (Hsa)
- ddit3.S (DNA damage inducible transcript 3 S homeolog): marker via orthology, IEA based on DDIT3 (Hsa)
- eif2ak4.L (eukaryotic translation initiation factor 2 alpha kinase 4 L homeolog): marker via orthology, IEA based on EIF2AK4 (Hsa)
- erg.L (v-ets avian erythroblastosis virus E26 oncogene homolog L homeolog): marker via orthology, IEA based on ERG (Hsa)
- erg.S (v-ets avian erythroblastosis virus E26 oncogene homolog S homeolog): marker via orthology, IEA based on ERG (Hsa)
- hmox1.L (heme oxygenase 1 L homeolog): marker via orthology, IEA based on HMOX1 (Hsa)
- hmox1.S (heme oxygenase 1 S homeolog): marker via orthology, IEA based on HMOX1 (Hsa)

Further genes annotated to more specific terms (2):
bmpr2.S bmpr2.L

Disease: pulmonary venoocclusive disease
A pulmonary hypertension that is characterized by pulmonary venous constriction or occlusion, resulting in pulmonary hypertension.
Identifier: DOID:5453
Synonyms: pulmonary veno-occlusive disease; pulmonary veno-occlusive diseases; pulmonary venoocclusive diseases; PVOD
Parent terms: is a pulmonary hypertension
Child terms with annotated genes: pulmonary venoocclusive disease 1 (2); pulmonary venoocclusive disease 2 (1)
